RAD2 (Saccharomyces cerevisiae): relations recorded in curated interaction databases

RAD2 interacts with CCR4 (BioGRID) [PMID 29158339]; MSH2 (BioGRID) [PMID 9826691]; NAB2 (BioGRID) [PMID 19840948]; SEN1 (IntAct/BioGRID) [PMID 15121901, 22286094, 27179024]; SLF1 (BioGRID) [PMID 22271760]; SSA1 (IntAct) [PMID 19536198].